Organism: Mus musculus
Source: miEAA, GO Annotations indirect mature

microRNAs (18):
mmu-miR-467f, mmu-miR-466f-3p, mmu-miR-19b-3p, mmu-miR-743b-3p, mmu-miR-669c-3p, mmu-miR-3065-5p, mmu-miR-7b-5p, mmu-miR-743a-3p, mmu-miR-194-5p, mmu-miR-495-3p, mmu-miR-340-5p, mmu-miR-466q, mmu-miR-301b-3p, mmu-miR-223-3p, mmu-miR-362-3p, mmu-miR-329-3p, mmu-miR-742-3p, mmu-miR-1192

microRNA set: establishment of body hair planar orientation (GO:0048105)
